KLF10 (KLF transcription factor 10) (part 4 of 4)
Homo sapiens, GTRD 20.06

Method: at least one ChIP-seq meta-cluster of the factor in the promoter, -1000 to +100 bp from the transcription start site

Bound genes, continued:
RPS2, RPS20, RPS21, RPS21-DT, RPS23, RPS24, RPS25, RPS26, RPS27, RPS27A, RPS27L, RPS28, RPS29, RPS3, RPS3A, RPS4X, RPS4XP16, RPS4Y1, RPS5, RPS6, RPS6KA1, RPS6KA2, RPS6KA5, RPS6KB1, RPS6KB2,
RPS6KC1, RPS7, RPS8, RPS9, RPSA, RPSAP31, RPTOR, RPUSD2, RPUSD4, RRAGA, RRAGC, RRAGC-DT, RRAS, RRBP1, RREB1, RRM1, RRM2B, RRN3, RRP1, RRP12, RRP15, RRP1B, RRP36, RRP7A, RRP8,
RRP9, RRS1, RSAD1, RSBN1, RSBN1L, RSF1, RSL1D1, RSL24D1, RSPH3, RSPRY1, RSRC1, RSRC2, RSRP1, RSU1, RTBDN, RTEL1, RTEL1-TNFRSF6B, RTF1, RTF2, RTKN, RTL10, RTL5, RTN3, RTN4, RTN4IP1,
RTRAF, RTTN, RUBCN, RUFY3, RUMY1, RUNDC1, RUNDC3A, RUSC1, RUSC1-AS1, RUSF1, RUSF1-DT, RUVBL1, RUVBL2, RWDD1, RWDD2A, RWDD2B, RWDD4, RXFP4, RXRB, RXYLT1, S100A10, S100A11, S100A16, S100A2, S100A4,
S100P, S100PBP, SAAL1, SAC3D1, SACK1D, SACK1G, SACK1H, SACM1L, SACS, SAE1, SAFB, SAFB2, SALL1, SALL2, SALL4, SAMD11, SAMD12, SAMD13, SAMD3, SAMD4A, SAMD4B, SAMD8, SAMM50, SAMTOR, SANBR,
SAP130, SAP18, SAP30, SAP30-DT, SAP30BP, SAP30L, SAP30L-AS1, SAR1A, SAR1B, SARAF, SARDH, SARM1, SARNP, SARS2, SART1, SART3, SASS6, SAT2, SATB2, SAV1, SAXO1, SAXO2, SBDS, SBDSP1, SBF2,
SBNO1, SBNO1-AS1, SBNO2, SC5D, SCAANT1, SCAF1, SCAF11, SCAF4, SCAI, SCAMP1, SCAMP1-AS1, SCAMP3, SCAMP4, SCAMP5, SCAND3, SCAND3-AS1, SCAP, SCAPER, SCARB1, SCARNA16, SCARNA17, SCARNA2, SCD, SCFD1, SCFD2,
SCG3, SCIRT, SCLT1, SCLY, SCMH1, SCMH1-DT, SCML1, SCN2A, SCN4B, SCN8A, SCN9A, SCNN1D, SCO1, SCO2, SCP2, SCRIB, SCRN2, SCRN3, SCUBE1, SCYL1, SCYL2, SCYL3, SDAD1, SDAD1P1, SDCBP,
SDCBP2, SDCBP2-AS1, SDCCAG8, SDE2, SDF2, SDF4, SDHAF1, SDHAF2, SDHAF3, SDHAF4, SDHB, SDHC, SDHD, SDK2, SDR39U1, SDR42E1, SEC11A, SEC11C, SEC13, SEC14L1, SEC16A, SEC1P, SEC22A, SEC22B, SEC22C,
SEC23A, SEC23B, SEC23IP, SEC24A, SEC24B, SEC24B-AS1, SEC24C, SEC31A, SEC61A1, SEC61B, SEC61G, SEC61G-DT, SEC62, SEC63, SECISBP2, SECISBP2L, SECTM1, SEH1L, SEL1L, SELENOF, SELENOH, SELENOI, SELENOK, SELENOO, SELENOOLP,
SELENOP, SELENOS, SELENOW, SEM1, SEMA3B, SEMA4C, SEMA4D, SEMA6A, SENP1, SENP2, SENP3, SENP5, SENP7, SENP8, SEPHS1, SEPHS2, SEPSECS, SEPTIN1, SEPTIN10, SEPTIN11, SEPTIN2, SEPTIN6, SEPTIN7, SEPTIN7-DT, SEPTIN7P13,
SEPTIN7P2, SEPTIN7P9, SEPTIN8, SEPTIN9, SERBP1, SERF2, SERGEF, SERINC1, SERINC3, SERINC4, SERP1, SERPINA1, SERPINA11, SERPINA5, SERPINA6, SERPINB1, SERPINE1, SERPINE2, SERPINF1, SERPINF2, SERPINH1, SERPINI1, SERTAD1, SERTAD2, SERTAD3,
SERTAD3-AS1, SESN1, SESN2, SESN3, SETBP1, SETBP1-DT, SETD1A, SETD2, SETD3, SETD4, SETD5, SETD6, SETD9, SETDB1, SETDB2, SETMAR, SETX, SEZ6, SEZ6L2, SF1, SF3A1, SF3A2, SF3A3, SF3B1, SF3B2,
SF3B3, SF3B4, SF3B5, SF3B6, SFI1, SFMBT1, SFN, SFPQ, SFR1, SFRP4, SFSWAP, SFT2D1, SFT2D2, SFT2D3, SFXN2, SFXN5, SGF29, SGK3, SGMS1, SGO1, SGO2, SGPL1, SGSH, SGSM2, SGSM3,
SGTA, SH2B1, SH2B3, SH2D3A, SH2D3C, SH2D5, SH2D6, SH2D7, SH3BGR, SH3BGRL2, SH3BGRL3, SH3BP1, SH3BP2, SH3BP5L, SH3D19, SH3GL1, SH3GLB2, SH3PXD2A, SH3TC1, SH3YL1, SHANK2, SHARPIN, SHBG, SHC2, SHCBP1,
SHISA5, SHKBP1, SHLD1, SHLD2, SHLD3, SHMT1, SHMT2, SHOC2, SHPK, SHPRH, SHQ1, SHROOM1, SIAE, SIGMAR1, SIK2, SIK3, SIKE1, SIL1, SIM1, SIN3A, SIN3B, SINHCAF, SIPA1L3, SIRAL1, SIRAL2,
SIRT1, SIRT2, SIRT3, SIRT4, SIRT5, SIRT6, SIRT7, SIVA1, SIX5, SKA1, SKA2, SKA3, SKAP1, SKAP2, SKI, SKIC2, SKIC3, SKIC8, SKIDA1, SKOR1, SKP2, SLAIN2, SLBP, SLC10A3, SLC10A7,
SLC12A2, SLC12A2-DT, SLC12A4, SLC12A5, SLC12A5-AS1, SLC12A6, SLC12A9, SLC12A9-AS1, SLC13A3, SLC15A4, SLC16A10, SLC16A13, SLC16A3, SLC16A5, SLC17A5, SLC17A9, SLC18B1, SLC19A1, SLC19A2, SLC1A4, SLC1A5, SLC20A1, SLC20A2, SLC22A11, SLC22A23,
SLC22A31, SLC22A4, SLC24A1, SLC25A1, SLC25A10, SLC25A11, SLC25A12, SLC25A13, SLC25A14, SLC25A15, SLC25A16, SLC25A17, SLC25A19, SLC25A20, SLC25A25, SLC25A26, SLC25A27, SLC25A28, SLC25A29, SLC25A3, SLC25A32, SLC25A33, SLC25A36, SLC25A37, SLC25A38,
SLC25A39, SLC25A40, SLC25A42, SLC25A44, SLC25A45, SLC25A46, SLC25A48, SLC25A51, SLC25A6, SLC26A11, SLC26A6, SLC27A1, SLC27A4, SLC27A5, SLC28A2-AS1, SLC29A2, SLC2A1, SLC2A1-DT, SLC2A4, SLC2A4RG, SLC2A9-AS1, SLC30A1, SLC30A10, SLC30A5, SLC30A6,
SLC30A6-DT, SLC30A7, SLC30A9, SLC31A1, SLC31A2, SLC33A1, SLC33A2, SLC34A3, SLC35A1, SLC35A2, SLC35A3, SLC35A4, SLC35A5, SLC35B1, SLC35B2, SLC35B3, SLC35B4, SLC35C1, SLC35E1, SLC35E2B, SLC35E3, SLC35F5, SLC35H1, SLC36A1, SLC37A3,
SLC38A1, SLC38A10, SLC38A12, SLC38A2, SLC38A4, SLC38A4-AS1, SLC38A6, SLC38A7, SLC38A9, SLC39A1, SLC39A10, SLC39A11, SLC39A13, SLC39A14, SLC39A3, SLC39A4, SLC39A5, SLC39A6, SLC39A7, SLC39A9, SLC3A2, SLC43A1, SLC44A1, SLC44A4, SLC45A4,
SLC48A1, SLC49A4, SLC4A11, SLC4A1AP, SLC4A2, SLC4A7, SLC51B, SLC52A2, SLC5A2, SLC5A3, SLC5A6, SLC60A2, SLC60A2-DT, SLC66A1, SLC66A2, SLC67A1, SLC67A2, SLC68A1, SLC6A12, SLC6A13, SLC6A6, SLC71A2, SLC75A1, SLC7A11, SLC7A2,
SLC7A6, SLC7A6OS, SLC7A7, SLC7A8, SLC9A1, SLC9A5, SLC9A6, SLC9A8, SLC9B1, SLC9D1, SLCO2A1, SLCO2B1, SLCO4A1, SLCO4A1-AS1, SLCO4C1, SLF1, SLF2, SLIRP, SLMAP, SLTM, SLU7, SLX4IP, SLX9, SMAD2, SMAD3,
SMAD3-AS1, SMAD4, SMAD5, SMAD6, SMAD7, SMAP1, SMAP2, SMARCA4, SMARCAD1, SMARCAD1-DT, SMARCAL1, SMARCC2, SMARCD1, SMARCD2, SMARCE1, SMC1A, SMC2, SMC3, SMC4, SMC5, SMC6, SMCR8, SMDT1, SMG1, SMG1P1,
SMG1P3, SMG1P5, SMG5, SMG6, SMG7, SMG7-AS1, SMG8, SMG9, SMIM10L1, SMIM12, SMIM13, SMIM14, SMIM14-DT, SMIM15, SMIM19, SMIM2-AS1, SMIM20, SMIM26, SMIM29, SMIM30, SMIM7, SMPD1, SMPD2, SMPD3, SMPD4,
SMPD4BP, SMS, SMU1, SMUG1, SMYD4, SMYD5, SNAI2, SNAI3, SNAI3-AS1, SNAP23, SNAP29, SNAP47, SNAP91, SNAPC2, SNAPC3, SNAPC4, SNAPC5, SNAPIN, SND1, SNF8, SNHG1, SNHG10, SNHG11, SNHG12, SNHG16,
SNHG17, SNHG19, SNHG20, SNHG21, SNHG25, SNHG29, SNHG3, SNHG31, SNHG32, SNHG33, SNHG4, SNHG7, SNHG8, SNIP1, SNORA13, SNORA14B, SNORA16A, SNORA21, SNORA24, SNORA26, SNORA48, SNORA50C, SNORA57, SNORA78, SNORD101,
SNORD104, SNORD118, SNORD12C, SNORD13, SNORD15A, SNORD25, SNORD26, SNORD27, SNORD35B, SNORD3J, SNORD42B, SNORD43, SNORD45C, SNORD46, SNORD48, SNORD54, SNORD55, SNORD58B, SNORD59A, SNORD60, SNORD84, SNORD95, SNRNP200, SNRNP25, SNRNP27,
SNRNP35, SNRNP48, SNRNP70, SNRPA, SNRPA1, SNRPA1-DT, SNRPB, SNRPB2, SNRPC, SNRPD1, SNRPD2, SNRPD3, SNRPE, SNRPF, SNRPF-DT, SNRPG, SNTA1, SNTB2, SNU13, SNUPN, SNW1, SNX1, SNX11, SNX12, SNX14,
SNX15, SNX16, SNX17, SNX18, SNX2, SNX24, SNX25, SNX27, SNX29, SNX3, SNX30, SNX30-DT, SNX33, SNX5, SNX7, SNX8, SOAT1, SOCS1, SOCS2, SOCS2-AS1, SOCS4, SOCS5, SOCS7, SOD1, SOD2,
SON, SORBS1, SORBS2, SORBS3, SORD2P, SORL1, SORT1, SOS1, SOS2, SOST, SOWAHC, SOX18, SOX2-OT, SOX6, SP1, SP100, SP140L, SP2, SP3, SP4, SP5, SP6, SPA17, SPACA9, SPAG16,
SPAG4, SPAG5, SPAG7, SPAG8, SPAG9, SPAST, SPATA12, SPATA13, SPATA2, SPATA20, SPATA24, SPATA2L, SPATA33, SPATA4, SPATA7, SPATS2, SPC25, SPCS1, SPCS2, SPCS3, SPDL1, SPECC1, SPECC1-DT, SPECC1L, SPECC1L-ADORA2A,
SPEF1, SPG11, SPG21, SPHK1, SPHK2, SPIN4, SPMIP4, SPMIP6, SPNS1, SPNS2, SPON2, SPOP, SPOUT1, SPPL2A, SPPL2B, SPPL3, SPRED1, SPRED2, SPRING1, SPRTN, SPRY2, SPRY4, SPRYD3, SPRYD4, SPRYD7,
SPSB3, SPSB4, SPTB, SPTBN1, SPTBN4, SPTLC1, SPTLC2, SPTY2D1, SQLE, SQLE-DT, SQOR, SQSTM1, SRA1, SRARP, SRBD1, SRC, SRCAP, SRCAP-AS1, SRCIN1, SRD5A1, SRD5A3-AS1, SREBF1, SREBF2, SREK1, SREK1IP1,
SRF, SRFBP1, SRGAP1, SRGAP2, SRGAP3, SRM, SRP14, SRP14-DT, SRP19, SRP54, SRP68, SRP72, SRP9, SRPK1, SRPRA, SRPRB, SRR, SRRD, SRRM1, SRRM2, SRRM2-AS1, SRRM3, SRRM5, SRRT, SRSF1,
SRSF10, SRSF11, SRSF2, SRSF3, SRSF4, SRSF5, SRSF7, SRSF9, SRXN1, SS18, SS18L1, SS18L2, SSB, SSBP1, SSBP2, SSH3, SSNA1, SSR1, SSR2, SSR3, SSR4, SSR4P1, SSRP1, SSTR5, SSTR5-AS1,
SSU72, SSU72-AS1, SSUH2, ST13, ST20, ST20-MTHFS, ST3GAL1, ST3GAL2, ST3GAL3, ST3GAL4, ST3GAL5, ST6GALNAC2, ST6GALNAC6, ST7-AS1, ST7-OT4, ST7L, STAC2, STAG1, STAG1-DT, STAG2, STAG3L4, STAG3L5P, STAM, STAM-DT, STAM2,
STAMBP, STAP2, STAR, STARD10, STARD13, STARD3, STARD4, STARD7, STARD9, STAT1, STAT2, STAT3, STAT4, STAT6, STAU1, STC2, STEEP1, STIL, STIM2, STIM2-AS1, STIP1, STK10, STK11, STK11IP, STK16,
STK17A, STK17B, STK25, STK3, STK32C, STK33, STK35, STK36, STK38L, STK4, STK4-DT, STK40, STKLD1, STMN1, STMN3, STMP1, STN1, STOML1, STOML2, STPG2, STRA6, STRADA, STRADB, STRAP, STRIP1,
STRN, STRN3, STT3A, STT3A-AS1, STT3B, STUB1, STUB1-DT, STUM, STX10, STX12, STX16, STX16-NPEPL1, STX18, STX18-AS1, STX1A, STX1B, STX2, STX3, STX4, STX5-DT, STX6, STX8, STXBP1, STXBP2, STXBP3,
STXBP4, STXBP5-AS1, STYX, STYXL1, SUB1, SUCLG1, SUCO, SUDS3, SUFU, SUGCT, SUGP1, SUGP2, SUGT1, SUGT1-DT, SUGT1P3, SUGT1P4-STRA6LP, SUGT1P4-STRA6LP-CCDC180, SULT1A2, SUMO1, SUMO2, SUN1, SUN2, SUOX, SUPT16H, SUPT20H,
SUPT3H, SUPT4H1, SUPT5H, SUPT6H, SUPT7L, SUPV3L1, SURF1, SURF2, SURF4, SUSD6, SUV39H1, SUV39H2, SVBP, SVIL-AS1, SVOP, SWI5, SWT1, SYAP1, SYBU, SYCE2, SYCE3, SYDE1, SYF2, SYMPK, SYN3,
SYNCRIP, SYNGAP1, SYNGR2, SYNGR4, SYNJ1, SYNJ2BP, SYNJ2BP-COX16, SYNPO2, SYNRG, SYP, SYPL1, SYS1, SYS1-DBNDD2, SYT12, SYT3, SYT5, SYT7, SYTL1, SYVN1, SZRD1, SZT2, TAB1, TAB2, TAB3, TACC3,
TACO1, TACR1-AS1, TADA1, TADA3, TAF1, TAF10, TAF11, TAF12, TAF13, TAF15, TAF1A, TAF1A-AS1, TAF1B, TAF1C, TAF1D, TAF2, TAF3, TAF5, TAF5L, TAF6, TAF6L, TAF7, TAF8, TAF9, TAFA2,
TAFA4, TAFAZZIN, TAGAP-AS1, TAGLN2, TALDO1, TAMM41, TANC1, TANGO2, TANGO6, TANK, TAOK2, TAP1, TAP2, TAPBP, TARBP2, TARDBP, TARS1, TARS2, TARS3, TAS1R1, TASOR2, TASP1, TATDN1, TATDN2, TATDN3,
TAX1BP1, TBC1D10B, TBC1D12, TBC1D13, TBC1D14, TBC1D15, TBC1D16, TBC1D17, TBC1D19, TBC1D2, TBC1D20, TBC1D22A, TBC1D22B, TBC1D23, TBC1D25, TBC1D2B, TBC1D31, TBC1D32, TBC1D5, TBC1D8, TBC1D8-AS1, TBC1D8B, TBC1D9, TBCB, TBCC,
TBCCD1, TBCD, TBCEL, TBCK, TBL1X, TBL2, TBL3, TBP, TBPL1, TBX2, TBX3, TBX6, TC2N, TCAIM, TCEA1, TCEA2, TCEANC, TCEANC2, TCERG1, TCF12, TCF19, TCF25, TCF3, TCF7L2, TCHP,
TCIRG1, TCOF1, TCP1, TCP11L1, TCP11L2, TCTA, TCTN3, TDG, TDP1, TDP2, TDRD3, TDRKH, TDRKH-AS1, TDRP, TEAD1, TEAD2, TEAD4, TECPR1, TECPR2, TEDC1, TEDC2, TEF, TEFM, TELO2, Telomerase-vert,
TENT2, TENT4A, TENT5A, TENT5B, TENT5C, TENT5C-DT, TEP1, TEPSIN, TERC, TERF1, TERF2, TERT, TESK2, TESMIN, TET1, TET3, TEX10, TEX14, TEX2, TEX22, TEX30, TEX38, TF, TFAM, TFAP2A,
TFAP2C, TFAP4, TFB1M, TFB2M, TFCP2, TFDP2, TFE3, TFEB, TFG, TFIP11, TFIP11-DT, TFPI, TFPT, TFR2, TFRC, TGDS, TGFBI, TGFBR2, TGFBR3, TGIF1, TGIF2, TGIF2-RAB5IF, TGOLN2, TGS1, THADA,
THAP1, THAP10, THAP11, THAP12, THAP2, THAP3, THAP4, THAP5, THAP6, THAP7, THAP7-AS1, THAP8, THBS3, THBS4, THEM4, THEM6, THG1L, THOC1, THOC2, THOC3, THOC5, THOP1, THPO, THRAP3, THSD4,
THTPA, THUMPD1, THUMPD3, THUMPD3-AS1, THYN1, TIAL1, TIAM2, TICRR, TIGAR, TIGD1, TIGD2, TIGD3, TIGD4, TIGD5, TIGD6, TIGD7, TIMCC, TIMELESS, TIMM10, TIMM10B, TIMM13, TIMM17A, TIMM21, TIMM22, TIMM23,
TIMM23B, TIMM29, TIMM44, TIMM50, TIMM8B, TIMM9, TIMMDC1, TIMP3, TINF2, TIPARP, TIPIN, TIPRL, TIRAP, TJAP1, TJP1, TJP2, TJP3, TK1, TK2, TKFC, TLCD1, TLCD2, TLCD3B, TLE1, TLE1-DT,
TLE2, TLE3, TLE4, TLE6, TLK2, TLN1, TLNRD1, TM2D1, TM2D3, TM4SF1, TM4SF1-AS1, TM4SF5, TM7SF3, TM9SF1, TM9SF2, TM9SF3, TM9SF4, TMA16, TMA7, TMBIM1, TMBIM4, TMBIM6, TMC4, TMC6, TMCC2,
TMCO1, TMCO6, TMED1, TMED10, TMED2, TMED5, TMED7, TMED7-TICAM2, TMED9, TMEFF1, TMEM101, TMEM102, TMEM106B, TMEM106C, TMEM109, TMEM11, TMEM11-DT, TMEM115, TMEM116, TMEM120A, TMEM120B, TMEM123, TMEM126A, TMEM126B, TMEM127,
TMEM128, TMEM129, TMEM131, TMEM134, TMEM138, TMEM140, TMEM141, TMEM143, TMEM144, TMEM147, TMEM147-AS1, TMEM14B, TMEM14B-DT, TMEM14C, TMEM150A, TMEM150B, TMEM160, TMEM161A, TMEM161B, TMEM161B-DT, TMEM167A, TMEM167B, TMEM168, TMEM170A, TMEM170B,
TMEM175, TMEM177, TMEM179B, TMEM18, TMEM18-DT, TMEM182, TMEM183A, TMEM184A, TMEM184C, TMEM185B, TMEM186, TMEM187, TMEM192, TMEM198, TMEM198B, TMEM200A, TMEM200B, TMEM201, TMEM203, TMEM205, TMEM208, TMEM209, TMEM212, TMEM214, TMEM216,
TMEM217, TMEM218, TMEM219, TMEM222, TMEM223, TMEM230, TMEM231, TMEM232, TMEM234, TMEM237, TMEM242, TMEM245, TMEM248, TMEM25, TMEM250, TMEM254, TMEM255A, TMEM255B, TMEM256, TMEM258, TMEM259, TMEM260, TMEM263, TMEM263-DT, TMEM267,
TMEM30A-DT, TMEM33, TMEM35B, TMEM38A, TMEM39A, TMEM39B, TMEM41A, TMEM42, TMEM43, TMEM44, TMEM50A, TMEM50B, TMEM51, TMEM52, TMEM53, TMEM59, TMEM59L, TMEM60, TMEM62, TMEM63B, TMEM67, TMEM68, TMEM69, TMEM70, TMEM72-AS1,
TMEM74, TMEM74B, TMEM79, TMEM80, TMEM86A, TMEM87A, TMEM87B, TMEM94, TMEM97, TMEM9B, TMOD2, TMOD3, TMPO, TMPOP2, TMPRSS6, TMPRSS9, TMSB10, TMT1B, TMTC2, TMTC3, TMTC4, TMUB1, TMUB2, TMX1, TMX2,
TMX2-CTNND1, TMX3, TMX4, TNFAIP1, TNFAIP3, TNFAIP8, TNFRSF10B, TNFRSF10C, TNFRSF10D, TNFRSF1A, TNFRSF21, TNIP1, TNK2, TNKS, TNKS2, TNKS2-DT, TNPO1, TNPO2, TNPO3, TNRC18, TNRC6A, TNRC6B, TNRC6C, TNS1, TNS2-AS1,
TOB1, TOB1-AS1, TOB2, TOE1, TOGARAM1, TOLLIP, TOLLIP-DT, TOM1, TOM1L1, TOM1L2, TOMM20, TOMM22, TOMM34, TOMM40, TOMM40L, TOMM5, TOMM6, TOMM7, TOP1, TOP1MT, TOP2A, TOP3A, TOP3B, TOPBP1, TOPORS,
TOR1A, TOR1AIP1, TOR1AIP2, TOR1B, TOR2A, TOR4A, TOX4, TP53, TP53BP1, TP53I3, TP53INP1, TP53INP2, TP53RK, TP53TG1, TPCN2, TPD52L2, TPGS1, TPGS2, TPI1P2, TPK1, TPM3, TPM3P9, TPM4, TPMT, TPP1,
TPP2, TPR, TPRA1, TPRG1L, TPRKB, TPRN, TPST1, TPST2, TPT1, TPTE2-AS1, TPX2, TRA2B, TRABD, TRABD-AS1, TRAF2, TRAF3IP2-AS1, TRAF4, TRAF6, TRAF7, TRAFD1, TRAIP, TRAK1, TRAK2, TRAM1, TRAM2,
TRAM2-AS1, TRAP1, TRAPPC1, TRAPPC10, TRAPPC11, TRAPPC12, TRAPPC13, TRAPPC14, TRAPPC2, TRAPPC2B, TRAPPC2L, TRAPPC3, TRAPPC4, TRAPPC6A, TRAPPC6B, TRAPPC8, TRAPPC9, TRCR1, TRDMT1, TRIAP1, TRIB1, TRIB3, TRIM16, TRIM16L, TRIM23,
TRIM24, TRIM25, TRIM26, TRIM27, TRIM28, TRIM32, TRIM33, TRIM35, TRIM36, TRIM37, TRIM39, TRIM4, TRIM41, TRIM44, TRIM45, TRIM46, TRIM47, TRIM52, TRIM56, TRIM62, TRIM69, TRIM8, TRIO, TRIP10, TRIP11,
TRIP12, TRIP13, TRIP4, TRIP6, TRIQK, TRIR, TRMO, TRMT1, TRMT10A, TRMT10B, TRMT10C, TRMT11, TRMT112, TRMT13, TRMT1L, TRMT2A, TRMT44, TRMT5, TRMT6, TRMT61A, TRMT61B, TRMU, TRNAU1AP, TRNP1, TRPC4AP,
TRPT1, TRUB1, TRUB2, TSACC, TSC1, TSC2, TSC22D1, TSC22D1-AS1, TSC22D2, TSC22D4, TSEN15, TSEN2, TSEN34, TSEN54, TSFM, TSG101, TSGA10, TSKU, TSKU-AS1, TSLIG1, TSLIG2, TSLIG3B, TSN, TSNARE1, TSNAX,
TSNAX-DISC1, TSNAX-DT, TSNAXIP1, TSPAN1, TSPAN10, TSPAN14, TSPAN15, TSPAN31, TSPAN4, TSPAN6, TSPAN9, TSPEAR-AS1, TSPYL1, TSR1, TSR2, TSR3, TSSC4, TSSK3, TSSK6, TST, TSTD2, TTBK1, TTBK2, TTC1, TTC12,
TTC12-DT, TTC13, TTC14, TTC14-DT, TTC16, TTC17, TTC19, TTC21A, TTC21B, TTC22, TTC23, TTC23L, TTC23L-AS1, TTC27, TTC28-AS1, TTC3, TTC31, TTC32, TTC33, TTC36-AS1, TTC38, TTC4, TTC41P, TTC5, TTC7A,
TTC9C, TTF1, TTI1, TTI2, TTL, TTLL1, TTLL11, TTLL12, TTLL4, TTLL5, TTLL6, TTLL9, TTPAL, TTYH1, TTYH3, TUBA1B, TUBA1C, TUBA3FP, TUBB, TUBB2A, TUBB2B, TUBB3, TUBB4B, TUBD1, TUBE1,
TUBG1, TUBGCP2, TUBGCP3, TUBGCP4, TUBGCP5, TUBGCP6, TUFM, TUFT1, TUSC2, TUT1, TUT4, TUT7, TVP23B, TVP23C, TVP23C-CDRT4, TWNK, TWSG1, TWSG1-DT, TXLNA, TXLNG, TXLNGY, TXN2, TXNDC11, TXNDC12, TXNDC15,
TXNDC16, TXNDC17, TXNDC5, TXNDC9, TXNIP, TXNL1, TXNL4A, TXNL4B, TXNRD1, TXNRD2, TYK2, TYMP, TYMS, TYRO3, TYSND1, TYW1, TYW1B, TYW2, TYW3, TYW5, TZMP1, U2AF1, U2AF1L4, U2SURP, U2SURP-AS1,
UACA, UAP1, UBA1, UBA2, UBA3, UBA5, UBA52, UBA6, UBA6-DT, UBAC1, UBAC2, UBAC2-AS1, UBALD1, UBAP1, UBAP2, UBAP2L, UBB, UBC, UBE2A, UBE2B, UBE2D1, UBE2D2, UBE2D3, UBE2E3, UBE2F,
UBE2F-SCLY, UBE2G1, UBE2G2, UBE2H, UBE2I, UBE2J2, UBE2L3, UBE2M, UBE2N, UBE2Q1, UBE2R2, UBE2S, UBE2T, UBE2V1, UBE2V2, UBE2W, UBE2Z, UBE3A, UBE3B, UBE4A, UBFD1, UBIAD1, UBL3, UBL4A, UBL5,
UBL7, UBL7-DT, UBLCP1, UBN1, UBN2, UBOX5, UBP1, UBQLN1, UBQLN1-AS1, UBQLN4, UBR1, UBR2, UBR3, UBR4, UBR5, UBR7, UBTD1, UBTF, UBXN1, UBXN2A, UBXN2B, UBXN4, UBXN6, UBXN8, UCHL5,
UCK1, UCKL1, UEVLD, UFC1, UFD1, UFD1-AS1, UFL1, UFM1, UFSP1, UFSP2, UGDH, UGDH-AS1, UGGT1, UGP2, UGT2B10, UICLM, UIMC1, ULBP1, ULBP2, ULK4, UMAD1, UMPS, UNC119B, UNC13B, UNC45A,
UNC50, UNC5B, UNC79, UNC93B1, UNG, UNK, UNKL, UNKL-AS1, UPF2, UPF3A, UPF3B, UPK2, UPP1, UPRT, UQCC1, UQCC3, UQCC4, UQCC5, UQCC6, UQCR10, UQCR11, UQCRB, UQCRC1, UQCRC2, UQCRFS1-DT,
UQCRH, UQCRQ, URB1, URB2, URI1, URM1, UROD, UROS, USE1, USF1, USF3, USO1, USP1, USP10, USP11, USP12, USP14, USP15, USP16, USP19, USP2, USP2-AS1, USP20, USP21, USP22,
USP28, USP3, USP30, USP31, USP32, USP33, USP34, USP34-DT, USP35, USP36, USP37, USP38, USP38-DT, USP39, USP4, USP40, USP42, USP43, USP45, USP47, USP48, USP54, USP7, USP8, USP9X,
USPL1, UTP11, UTP14A, UTP15, UTP18, UTP20, UTP23, UTP25, UTP3, UTP4, UTP6, UTRN, UTS2B, UVRAG, UVSSA, UXS1, UXT, UXT-AS1, VAC14, VAMP1, VAMP2, VAMP3, VAMP4, VAMP7, VAMP8,
VAPA, VAPB, VARS1, VARS2, VASN, VASP, VAV2, VAX2, VCF1, VCF2, VCL, VCP, VCPIP1, VCPKMT, VDAC1, VDAC2, VEGFA, VEGFB, VEPH1, VESTAR, VEZT, VGF, VGLL4, VHL, VIL1,
VIM, VIPAS39, VIPR1, VIRMA, VIRMA-DT, VKORC1, VMA12, VMA22, VMAC, VMP1, VNN3P, VOPP1, VPS11, VPS13A, VPS13B, VPS13B-DT, VPS16, VPS18, VPS25, VPS26A, VPS26C, VPS28, VPS29, VPS33A, VPS33B,
VPS33B-DT, VPS35, VPS35L, VPS36, VPS37A, VPS37C, VPS37D, VPS39, VPS41, VPS45, VPS4A, VPS4B, VPS50, VPS51, VPS52, VPS53, VPS72, VPS9D1, VRK1, VRK2, VRK3, VRTN, VSIG10, VSIR, VSNL1,
VTA1, VTI1A, VTI1B, VTN, VTRNA1-2, VWA1, VWA7, VWA8, VWA8-AS1, WAC, WAPL, WAPL-DT, WARS1, WARS2-AS1, WAS, WASF1, WASF2, WASH2P, WASHC2A, WASHC2C, WASHC2FP, WASHC3, WASHC4, WASHC5, WASL,
WBP11, WBP2, WDCP, WDFY1, WDFY2, WDHD1, WDPCP, WDR11, WDR11-DT, WDR12, WDR13, WDR18, WDR19, WDR20, WDR24, WDR25, WDR26, WDR27, WDR3, WDR31, WDR33, WDR35, WDR35-DT, WDR36, WDR37,
WDR4, WDR43, WDR45, WDR45B, WDR46, WDR48, WDR5, WDR53, WDR55, WDR59, WDR5B, WDR5B-DT, WDR6, WDR62, WDR7, WDR70, WDR73, WDR74, WDR75, WDR77, WDR81, WDR82, WDR83, WDR83OS, WDR87,
WDR89, WDR90, WDR93, WDSUB1, WDTC1, WEE2-AS1, WFDC3, WFS1, WHAMM, WHR1, WHSC1L2P, WIPF2, WIPI1, WIZ, WNK1, WNK3, WNK4, WRAP53, WRAP73, WRN, WRNIP1, WSB1, WSB2, WTAP, WTIP,
WWC2, WWOX, WWP2, WWTR1, WWTR1-AS1, XAB2, XIAP, XIST, XKR6, XKR9, XNDC1N, XPC, XPNPEP3, XPO1, XPO4, XPO5, XPO6, XPO7, XPOT, XRCC1, XRCC2, XRCC3, XRCC4, XRCC5, XRCC6,
XRN1, XRN2, XRRA1, XTBD1, XXYLT1, YAE1, YAE1-DT, YAF2, YAP1, YAP1-DT, YARS1, YARS2, YBEY, YBX1, YBX3, YEATS4, YES1, YIF1A, YIF1B, YIPF1, YIPF2, YIPF3, YIPF4, YIPF5, YJU2,
YJU2B, YKT6, YLPM1, YME1L1, YOD1, YPEL1, YPEL2, YPEL3, YPEL3-DT, YPEL5, YRDC, YTHDC1, YTHDF1, YTHDF2, YTHDF3, YWHAB, YWHAE, YWHAG, YWHAQ, YWHAZ, YY1, YY1AP1, Y_RNA, Z82244.2, Z93241.1,
Z93930.3, Z94721.1, Z98752.4, Z99572.1, Z99774.1, ZBED11, ZBED4, ZBED6, ZBED8, ZBED8L, ZBTB1, ZBTB10, ZBTB11, ZBTB11-AS1, ZBTB12, ZBTB16, ZBTB17, ZBTB18, ZBTB20, ZBTB21, ZBTB22, ZBTB24, ZBTB25, ZBTB26, ZBTB3,
ZBTB32, ZBTB35, ZBTB37, ZBTB38, ZBTB4, ZBTB40, ZBTB41, ZBTB42, ZBTB43, ZBTB45, ZBTB48, ZBTB49, ZBTB5, ZBTB6, ZBTB7A, ZBTB7B, ZBTB8B, ZBTB9, ZC2HC1A, ZC3H10, ZC3H11A, ZC3H12A, ZC3H13, ZC3H15, ZC3H18,
ZC3H3, ZC3H4, ZC3H6, ZC3H7A, ZC3H7B, ZC3HC1, ZC4H2, ZCCHC10, ZCCHC2, ZCCHC24, ZCCHC4, ZCCHC7, ZCCHC8, ZCCHC9, ZCRB1, ZCWPW1, ZCWPW2, ZDHHC1, ZDHHC12, ZDHHC16, ZDHHC17, ZDHHC18, ZDHHC2, ZDHHC21, ZDHHC3,
ZDHHC4, ZDHHC5, ZDHHC6, ZDHHC7, ZEB1, ZEB1-AS1, ZER1, ZFAND2A, ZFAND2A-DT, ZFAND2B, ZFAND3, ZFAND3-DT, ZFAND4, ZFAND5, ZFAND6, ZFAS1, ZFAT, ZFC3H1, ZFHX2, ZFHX3-AS1, ZFP1, ZFP14, ZFP2, ZFP28, ZFP28-DT,
ZFP3-DT, ZFP30, ZFP36, ZFP36L1, ZFP36L2, ZFP37, ZFP41, ZFP62, ZFP82, ZFP90, ZFP91, ZFPL1, ZFR, ZFTRAF1, ZFX-AS1, ZFY, ZFYVE1, ZFYVE19, ZFYVE21, ZFYVE26, ZFYVE27, ZFYVE28, ZGPAT, ZGRF1, ZHX1,
ZHX1-C8orf76, ZHX3, ZIK1, ZKSCAN1, ZKSCAN2, ZKSCAN2-DT, ZKSCAN3, ZKSCAN4, ZKSCAN5, ZKSCAN8, ZMAT2, ZMAT5, ZMIZ1, ZMIZ1-AS1, ZMIZ2, ZMPSTE24, ZMYM1, ZMYM3, ZMYM4, ZMYM5, ZMYM6, ZMYND19, ZMYND8, ZNF10, ZNF101,
ZNF106, ZNF112, ZNF12, ZNF121, ZNF133, ZNF134, ZNF136, ZNF138, ZNF14, ZNF140, ZNF142, ZNF143, ZNF143-AS1, ZNF146, ZNF148, ZNF155, ZNF16, ZNF165, ZNF169, ZNF17, ZNF174, ZNF175, ZNF18, ZNF180, ZNF181,
ZNF184, ZNF189, ZNF19, ZNF195, ZNF2, ZNF200, ZNF202, ZNF205, ZNF207, ZNF211, ZNF212, ZNF213, ZNF213-AS1, ZNF214, ZNF217, ZNF219, ZNF221, ZNF222, ZNF223, ZNF224, ZNF225, ZNF225-AS1, ZNF226, ZNF227, ZNF229,
ZNF23, ZNF230, ZNF230-DT, ZNF232, ZNF232-AS1, ZNF233, ZNF234, ZNF235, ZNF239, ZNF24, ZNF248, ZNF25, ZNF25-DT, ZNF250, ZNF251, ZNF252P, ZNF252P-AS1, ZNF256, ZNF26, ZNF260, ZNF263, ZNF267, ZNF268, ZNF271P, ZNF274,
ZNF276, ZNF277, ZNF28, ZNF280B, ZNF280D, ZNF282, ZNF283, ZNF284, ZNF285, ZNF286A, ZNF286B, ZNF292, ZNF3, ZNF30, ZNF300, ZNF302, ZNF304, ZNF317, ZNF318, ZNF32, ZNF322, ZNF324, ZNF324B, ZNF326, ZNF329,
ZNF331, ZNF333, ZNF334, ZNF335, ZNF337, ZNF337-AS1, ZNF33A, ZNF33B, ZNF34, ZNF341-AS1, ZNF343, ZNF345, ZNF346, ZNF35, ZNF350, ZNF354A, ZNF354B, ZNF354C, ZNF358, ZNF367, ZNF37A, ZNF37BP, ZNF382, ZNF383, ZNF384,
ZNF391, ZNF394, ZNF395, ZNF396, ZNF397, ZNF398, ZNF407, ZNF407-AS1, ZNF408, ZNF41, ZNF410, ZNF414, ZNF416, ZNF417, ZNF418, ZNF419, ZNF420, ZNF425, ZNF426, ZNF426-DT, ZNF428, ZNF43, ZNF430, ZNF431, ZNF432,
ZNF436, ZNF436-AS1, ZNF439, ZNF44, ZNF441, ZNF442, ZNF443, ZNF444, ZNF446, ZNF449, ZNF45, ZNF451, ZNF460, ZNF460-AS1, ZNF461, ZNF468, ZNF470, ZNF470-DT, ZNF473, ZNF48, ZNF484, ZNF485, ZNF487, ZNF490, ZNF496,
ZNF497, ZNF500, ZNF501, ZNF503, ZNF503-AS2, ZNF510, ZNF511, ZNF511-PRAP1, ZNF512, ZNF512B, ZNF513, ZNF514, ZNF517, ZNF518A, ZNF524, ZNF526, ZNF527, ZNF528, ZNF528-AS1, ZNF529, ZNF529-AS1, ZNF530, ZNF540, ZNF542P, ZNF543,
ZNF544, ZNF546, ZNF547, ZNF548, ZNF549, ZNF550, ZNF551, ZNF552, ZNF554, ZNF556, ZNF557, ZNF558, ZNF561, ZNF561-AS1, ZNF562, ZNF564, ZNF565, ZNF566, ZNF566-AS1, ZNF567, ZNF568, ZNF569, ZNF56P, ZNF57, ZNF570,
ZNF571, ZNF572, ZNF573, ZNF574, ZNF575, ZNF576, ZNF579, ZNF580, ZNF581, ZNF582, ZNF582-DT, ZNF583, ZNF584, ZNF585A, ZNF585B, ZNF586, ZNF587, ZNF587B, ZNF589, ZNF593, ZNF594, ZNF594-DT, ZNF596, ZNF598, ZNF599,
ZNF600, ZNF605, ZNF606, ZNF606-AS1, ZNF608, ZNF609, ZNF610, ZNF613, ZNF614, ZNF615, ZNF616, ZNF619, ZNF621, ZNF622, ZNF623, ZNF624, ZNF627, ZNF628, ZNF629, ZNF639, ZNF644, ZNF646, ZNF649, ZNF652, ZNF652-AS1,
ZNF653, ZNF654, ZNF655, ZNF658, ZNF66, ZNF664, ZNF668, ZNF669, ZNF670, ZNF670-ZNF695, ZNF672, ZNF682, ZNF684, ZNF687, ZNF687-AS1, ZNF688, ZNF689, ZNF69, ZNF691, ZNF691-DT, ZNF692, ZNF692-DT, ZNF696, ZNF697, ZNF7,
ZNF70, ZNF700, ZNF703, ZNF704, ZNF706, ZNF71, ZNF714, ZNF721, ZNF736, ZNF74, ZNF740, ZNF747, ZNF747-DT, ZNF749, ZNF75A, ZNF75D, ZNF76, ZNF761, ZNF764, ZNF765, ZNF766, ZNF767P, ZNF768, ZNF770, ZNF771,
ZNF772, ZNF773, ZNF774, ZNF775, ZNF776, ZNF778, ZNF778-DT, ZNF780A, ZNF780B, ZNF781, ZNF782, ZNF784, ZNF785, ZNF787, ZNF789, ZNF79, ZNF790, ZNF791, ZNF793, ZNF793-AS1, ZNF799, ZNF8, ZNF8-DT, ZNF8-ERVK3-1, ZNF800,
ZNF805, ZNF808, ZNF81, ZNF816, ZNF816-ZNF321P, ZNF821, ZNF823, ZNF827, ZNF829, ZNF83, ZNF830, ZNF837, ZNF839, ZNF84, ZNF84-DT, ZNF841, ZNF845, ZNF850, ZNF850-DT, ZNF860, ZNF862, ZNF865, ZNF875, ZNF879, ZNF890P,
ZNF891, ZNF892, ZNF91, ZNFX1, ZNG1B, ZNHIT1, ZNHIT2, ZNHIT3, ZNHIT6, ZNRD2, ZNRF1, ZNRF2, ZNRF3, ZNRF3-AS1, ZPR1, ZRANB2, ZRANB2-DT, ZRANB3, ZSCAN12, ZSCAN16, ZSCAN16-AS1, ZSCAN18, ZSCAN2, ZSCAN20, ZSCAN21,
ZSCAN22, ZSCAN25, ZSCAN26, ZSCAN29, ZSCAN30, ZSCAN32, ZSCAN5A, ZSCAN5A-AS1, ZSCAN9, ZSWIM3, ZSWIM4, ZSWIM6, ZSWIM7, ZSWIM8, ZSWIM9, ZUP1, ZW10, ZWILCH, ZWINT, ZYX, ZZEF1, ZZZ3
